Organism: Caenorhabditis elegans
Source: TransmiR v3, ChIP-seq

Level 1: binding at a predicted promoter (7):
- cel-mir-62
- cel-mir-4816
- cel-mir-356a
- cel-mir-249
- cel-mir-52
- cel-mir-239a
- cel-mir-58a

Level 2: binding at a promoter supported by high-throughput data (5):
cel-mir-2213 cel-mir-235 cel-mir-54 cel-mir-55 cel-mir-56

Transcription factor: atfs-1 (Stress activated transcription factor atfs-1)
